Term: muscular dystrophy
Species: Homo sapiens
Database: DISEASES (Jensen lab), knowledge channel; confidence from 1 to 5
Description: A myopathy is characterized by progressive skeletal muscle weakness degeneration.
Identifier: DOID:9884
Synonyms: muscular dystrophies; myodystrophica; myodystrophies; myodystrophy
Parent terms: is a myopathy
Child terms with annotated genes: congenital muscular dystrophy (31); oculopharyngeal muscular dystrophy (1); distal myopathy (6); glycogen storage disease VII (1); limb-girdle muscular dystrophy (45); Emery-Dreifuss muscular dystrophy (6); facioscapulohumeral muscular dystrophy (2); myotonic disease (4)

Genes annotated directly (1):
- DYSF (dysferlin): confidence 3, AmyCo | confidence 5, MedlinePlus | confidence 4, UniProtKB-KW

Genes annotated directly: confidence 5, MedlinePlus (6):
DMPK, SMCHD1, CNBP, PABPN1, MYH7, DUX4

Genes annotated directly: confidence 5, MedlinePlus | confidence 4, UniProtKB-KW (41):
POMT2, SGCA, CRPPA, TRAPPC11, TCAP, PLEC, COL6A1, POGLUT1, TRIM32, TTN, LARGE1, COL6A2, ANO5, POMGNT2, POPDC3, POPDC1, POMGNT1, LAMA2, GMPPB, B4GAT1, FKTN, CAPN3, HNRNPDL, TMEM43, SGCB,
SYNE1, EMD, LMNA, FKRP, FHL1, SGCG, B3GALNT2, RXYLT1, COL6A3, POMT1, POMK, SGCD, DNAJB6, SYNE2, TNPO3, DAG1

Genes annotated directly: confidence 4, UniProtKB-KW (21):
MYOT DPM3 DPM1 DES CHKB LIMS2 GGPS1 DPM2 GIPC1 TRIP4 COL12A1 JAG2 PYROXD1 CAV3 BET1 GOSR2 HMGCR INPP5K SNUPN TOR1AIP1 ITGA7

Further genes annotated to more specific terms (8):
ASAH1, CLCN1, GNE, HNRNPA1, HNRNPA2B1, PFKM, SCN4A, VCP
